Lysosphingolipid receptor (LSPR)
Therapeutic Target Database, clinical trial target



Drugs by highest clinical status
Phase 2: Cenerimod (agonist)
